Organism: Schizosaccharomyces pombe
Source: Gene Ontology annotations
Aspect: molecular function
Evidence codes: IBA biological aspect of ancestor; IEA electronic annotation

Genes annotated directly (1):
- gcv2 (glycine cleavage complex subunit P): enables, IEA; IBA

GO term: glycine dehydrogenase (decarboxylating) activity
Catalysis of the reaction: N(6)-[(R)-lipoyl]-L-lysyl-[glycine-cleavage complex H protein] + glycine + H+ = N(6)-[(R)-S(8)-aminomethyldihydrolipoyl]-L-lysyl-[glycine-cleavage complex H protein] + CO2.
Identifier: GO:0004375
Parent terms: is a oxidoreductase activity, acting on the CH-NH2 group of donors, disulfide as acceptor
